# GO0019722 calcium mediated signaling

Organism: Rattus norvegicus
Source: miEAA, miRWalk GO mature

microRNAs (7):
rno-miR-494-3p, rno-miR-499-5p, rno-miR-374-5p, rno-miR-92a-3p, rno-miR-290, rno-miR-124-3p, rno-miR-25-3p
